# positive regulation of substrate adhesion-dependent cell spreading (GO:1900026)

Organism: Homo sapiens
Source: miEAA, GO Annotations indirect mature

microRNAs (897):
hsa-let-7a-3p, hsa-let-7b-3p, hsa-let-7b-5p, hsa-let-7c-3p, hsa-let-7c-5p, hsa-let-7e-5p, hsa-let-7f-1-3p, hsa-let-7f-2-3p, hsa-miR-1-3p, hsa-miR-100-5p, hsa-miR-101-3p, hsa-miR-101-5p, hsa-miR-103a-3p, hsa-miR-106a-5p, hsa-miR-106b-3p, hsa-miR-106b-5p, hsa-miR-107, hsa-miR-10a-5p, hsa-miR-10b-5p, hsa-miR-1178-5p, hsa-miR-1184, hsa-miR-1185-1-3p, hsa-miR-1185-2-3p, hsa-miR-1199-5p, hsa-miR-1205,
hsa-miR-1207-3p, hsa-miR-1207-5p, hsa-miR-122-5p, hsa-miR-1225-3p, hsa-miR-1226-3p, hsa-miR-1229-3p, hsa-miR-122b-3p, hsa-miR-1233-5p, hsa-miR-1237-5p, hsa-miR-124-3p, hsa-miR-1245a, hsa-miR-1245b-3p, hsa-miR-1247-3p, hsa-miR-1249-5p, hsa-miR-1252-3p, hsa-miR-1252-5p, hsa-miR-1253, hsa-miR-1255a, hsa-miR-1255b-5p, hsa-miR-1256, hsa-miR-1257, hsa-miR-125a-3p, hsa-miR-125a-5p, hsa-miR-125b-5p, hsa-miR-126-3p,
hsa-miR-126-5p, hsa-miR-1260b, hsa-miR-1262, hsa-miR-1266-5p, hsa-miR-1267, hsa-miR-127-5p, hsa-miR-1273h-3p, hsa-miR-1273h-5p, hsa-miR-1275, hsa-miR-1276, hsa-miR-1277-5p, hsa-miR-1279, hsa-miR-128-1-5p, hsa-miR-128-2-5p, hsa-miR-128-3p, hsa-miR-1289, hsa-miR-129-1-3p, hsa-miR-129-5p, hsa-miR-1292-3p, hsa-miR-1294, hsa-miR-1301-3p, hsa-miR-1304-3p, hsa-miR-1304-5p, hsa-miR-1305, hsa-miR-1306-5p,
hsa-miR-1307-3p, hsa-miR-132-3p, hsa-miR-1321, hsa-miR-1324, hsa-miR-133a-3p, hsa-miR-133a-5p, hsa-miR-133b, hsa-miR-1343-3p, hsa-miR-1343-5p, hsa-miR-135a-5p, hsa-miR-135b-3p, hsa-miR-135b-5p, hsa-miR-136-5p, hsa-miR-137-3p, hsa-miR-138-2-3p, hsa-miR-138-5p, hsa-miR-139-5p, hsa-miR-142-3p, hsa-miR-142-5p, hsa-miR-143-3p, hsa-miR-143-5p, hsa-miR-144-3p, hsa-miR-145-5p, hsa-miR-146a-3p, hsa-miR-146a-5p,
hsa-miR-147a, hsa-miR-148a-3p, hsa-miR-148a-5p, hsa-miR-149-3p, hsa-miR-149-5p, hsa-miR-150-5p, hsa-miR-152-3p, hsa-miR-1537-5p, hsa-miR-155-5p, hsa-miR-15a-5p, hsa-miR-15b-5p, hsa-miR-16-1-3p, hsa-miR-16-5p, hsa-miR-17-3p, hsa-miR-17-5p, hsa-miR-181a-5p, hsa-miR-181d-3p, hsa-miR-182-3p, hsa-miR-1827, hsa-miR-183-3p, hsa-miR-183-5p, hsa-miR-185-3p, hsa-miR-185-5p, hsa-miR-186-3p, hsa-miR-186-5p,
hsa-miR-188-5p, hsa-miR-18a-3p, hsa-miR-18a-5p, hsa-miR-1908-5p, hsa-miR-1909-3p, hsa-miR-190a-3p, hsa-miR-1910-3p, hsa-miR-1910-5p, hsa-miR-1914-3p, hsa-miR-1915-3p, hsa-miR-192-5p, hsa-miR-193a-3p, hsa-miR-193b-3p, hsa-miR-193b-5p, hsa-miR-194-5p, hsa-miR-195-5p, hsa-miR-196a-5p, hsa-miR-197-3p, hsa-miR-1976, hsa-miR-200b-3p, hsa-miR-200c-3p, hsa-miR-203a-3p, hsa-miR-203a-5p, hsa-miR-203b-3p, hsa-miR-204-5p,
hsa-miR-205-3p, hsa-miR-206, hsa-miR-20a-3p, hsa-miR-20a-5p, hsa-miR-20b-5p, hsa-miR-21-3p, hsa-miR-21-5p, hsa-miR-210-3p, hsa-miR-2110, hsa-miR-2115-3p, hsa-miR-212-5p, hsa-miR-214-3p, hsa-miR-215-5p, hsa-miR-216a-3p, hsa-miR-216a-5p, hsa-miR-216b-3p, hsa-miR-218-1-3p, hsa-miR-218-5p, hsa-miR-219b-3p, hsa-miR-221-3p, hsa-miR-221-5p, hsa-miR-222-3p, hsa-miR-224-3p, hsa-miR-224-5p, hsa-miR-2276-3p,
hsa-miR-2276-5p, hsa-miR-2278, hsa-miR-23a-3p, hsa-miR-23a-5p, hsa-miR-23b-3p, hsa-miR-23b-5p, hsa-miR-24-3p, hsa-miR-25-5p, hsa-miR-2682-5p, hsa-miR-26a-5p, hsa-miR-26b-5p, hsa-miR-27a-3p, hsa-miR-27b-3p, hsa-miR-296-3p, hsa-miR-297, hsa-miR-298, hsa-miR-29a-3p, hsa-miR-29b-3p, hsa-miR-29c-3p, hsa-miR-300, hsa-miR-301a-3p, hsa-miR-301a-5p, hsa-miR-301b-5p, hsa-miR-302a-3p, hsa-miR-302b-3p,
hsa-miR-302b-5p, hsa-miR-302c-3p, hsa-miR-302d-3p, hsa-miR-302d-5p, hsa-miR-302e, hsa-miR-302f, hsa-miR-3065-5p, hsa-miR-3074-3p, hsa-miR-30a-3p, hsa-miR-30a-5p, hsa-miR-30b-3p, hsa-miR-30b-5p, hsa-miR-30c-1-3p, hsa-miR-30c-2-3p, hsa-miR-30c-5p, hsa-miR-30d-3p, hsa-miR-30d-5p, hsa-miR-30e-3p, hsa-miR-31-3p, hsa-miR-31-5p, hsa-miR-3116, hsa-miR-3126-5p, hsa-miR-3127-3p, hsa-miR-3127-5p, hsa-miR-3134,
hsa-miR-3135b, hsa-miR-3140-3p, hsa-miR-3141, hsa-miR-3143, hsa-miR-3148, hsa-miR-3150a-3p, hsa-miR-3150a-5p, hsa-miR-3150b-5p, hsa-miR-3151-5p, hsa-miR-3155a, hsa-miR-3155b, hsa-miR-3158-5p, hsa-miR-3159, hsa-miR-3160-3p, hsa-miR-3163, hsa-miR-3166, hsa-miR-3170, hsa-miR-3173-3p, hsa-miR-3174, hsa-miR-3175, hsa-miR-3179, hsa-miR-3183, hsa-miR-3184-5p, hsa-miR-3185, hsa-miR-3187-3p,
hsa-miR-3192-5p, hsa-miR-3194-3p, hsa-miR-3194-5p, hsa-miR-3198, hsa-miR-32-3p, hsa-miR-32-5p, hsa-miR-3200-3p, hsa-miR-3202, hsa-miR-320a-3p, hsa-miR-320b, hsa-miR-320c, hsa-miR-320d, hsa-miR-324-5p, hsa-miR-328-5p, hsa-miR-329-3p, hsa-miR-330-3p, hsa-miR-331-3p, hsa-miR-335-5p, hsa-miR-338-3p, hsa-miR-338-5p, hsa-miR-33a-3p, hsa-miR-33a-5p, hsa-miR-33b-5p, hsa-miR-340-5p, hsa-miR-342-3p,
hsa-miR-34b-5p, hsa-miR-3529-3p, hsa-miR-3606-3p, hsa-miR-3609, hsa-miR-361-5p, hsa-miR-3612, hsa-miR-3616-5p, hsa-miR-3619-3p, hsa-miR-3619-5p, hsa-miR-362-3p, hsa-miR-3621, hsa-miR-3622a-3p, hsa-miR-3622b-3p, hsa-miR-3622b-5p, hsa-miR-3646, hsa-miR-3650, hsa-miR-3652, hsa-miR-3658, hsa-miR-365a-3p, hsa-miR-365b-3p, hsa-miR-3662, hsa-miR-3663-3p, hsa-miR-3663-5p, hsa-miR-3664-3p, hsa-miR-3665,
hsa-miR-3667-5p, hsa-miR-367-5p, hsa-miR-3672, hsa-miR-3675-3p, hsa-miR-3678-3p, hsa-miR-3680-3p, hsa-miR-3681-3p, hsa-miR-3686, hsa-miR-3689a-3p, hsa-miR-3689b-3p, hsa-miR-3689c, hsa-miR-369-3p, hsa-miR-3690, hsa-miR-3691-5p, hsa-miR-3692-3p, hsa-miR-370-3p, hsa-miR-3714, hsa-miR-371a-5p, hsa-miR-371b-3p, hsa-miR-371b-5p, hsa-miR-372-3p, hsa-miR-372-5p, hsa-miR-373-3p, hsa-miR-373-5p, hsa-miR-374a-3p,
hsa-miR-374a-5p, hsa-miR-374b-5p, hsa-miR-374c-5p, hsa-miR-375-3p, hsa-miR-378a-3p, hsa-miR-378a-5p, hsa-miR-378b, hsa-miR-378c, hsa-miR-378d, hsa-miR-378e, hsa-miR-378f, hsa-miR-378h, hsa-miR-378i, hsa-miR-381-3p, hsa-miR-3908, hsa-miR-3911, hsa-miR-3912-3p, hsa-miR-3912-5p, hsa-miR-3914, hsa-miR-3918, hsa-miR-3919, hsa-miR-3921, hsa-miR-3924, hsa-miR-3929, hsa-miR-3934-5p,
hsa-miR-3941, hsa-miR-3944-5p, hsa-miR-409-3p, hsa-miR-410-3p, hsa-miR-412-3p, hsa-miR-421, hsa-miR-422a, hsa-miR-423-3p, hsa-miR-423-5p, hsa-miR-424-5p, hsa-miR-425-3p, hsa-miR-425-5p, hsa-miR-4252, hsa-miR-4253, hsa-miR-4254, hsa-miR-4258, hsa-miR-4260, hsa-miR-4268, hsa-miR-4271, hsa-miR-4278, hsa-miR-4279, hsa-miR-4283, hsa-miR-4284, hsa-miR-4289, hsa-miR-429,
hsa-miR-4290, hsa-miR-4292, hsa-miR-4294, hsa-miR-4299, hsa-miR-4300, hsa-miR-4303, hsa-miR-4307, hsa-miR-4308, hsa-miR-4309, hsa-miR-431-5p, hsa-miR-4311, hsa-miR-4312, hsa-miR-4318, hsa-miR-4320, hsa-miR-4418, hsa-miR-4423-3p, hsa-miR-4428, hsa-miR-4429, hsa-miR-4430, hsa-miR-4433a-3p, hsa-miR-4433a-5p, hsa-miR-4434, hsa-miR-4435, hsa-miR-4443, hsa-miR-4446-3p,
hsa-miR-4447, hsa-miR-4448, hsa-miR-4454, hsa-miR-4455, hsa-miR-4456, hsa-miR-4463, hsa-miR-4468, hsa-miR-4472, hsa-miR-4476, hsa-miR-4477a, hsa-miR-4477b, hsa-miR-4478, hsa-miR-4487, hsa-miR-4488, hsa-miR-4489, hsa-miR-4492, hsa-miR-4498, hsa-miR-449c-5p, hsa-miR-4503, hsa-miR-4504, hsa-miR-4505, hsa-miR-4506, hsa-miR-4508, hsa-miR-450a-1-3p, hsa-miR-450a-2-3p,
hsa-miR-450b-5p, hsa-miR-4511, hsa-miR-4516, hsa-miR-4518, hsa-miR-451b, hsa-miR-4520-3p, hsa-miR-4522, hsa-miR-4524a-5p, hsa-miR-4524b-5p, hsa-miR-4525, hsa-miR-4531, hsa-miR-4533, hsa-miR-4534, hsa-miR-4536-5p, hsa-miR-455-3p, hsa-miR-455-5p, hsa-miR-4633-5p, hsa-miR-4635, hsa-miR-4638-3p, hsa-miR-4638-5p, hsa-miR-4642, hsa-miR-4645-5p, hsa-miR-4649-3p, hsa-miR-4651, hsa-miR-4652-3p,
hsa-miR-4653-5p, hsa-miR-4665-5p, hsa-miR-4667-5p, hsa-miR-4673, hsa-miR-4680-5p, hsa-miR-4684-5p, hsa-miR-4687-5p, hsa-miR-4691-3p, hsa-miR-4693-3p, hsa-miR-4693-5p, hsa-miR-4694-3p, hsa-miR-4695-5p, hsa-miR-4697-5p, hsa-miR-4700-5p, hsa-miR-4701-3p, hsa-miR-4701-5p, hsa-miR-4706, hsa-miR-4707-3p, hsa-miR-4709-5p, hsa-miR-4710, hsa-miR-4718, hsa-miR-4719, hsa-miR-4720-3p, hsa-miR-4720-5p, hsa-miR-4722-5p,
hsa-miR-4723-3p, hsa-miR-4723-5p, hsa-miR-4725-3p, hsa-miR-4726-3p, hsa-miR-4727-5p, hsa-miR-4728-3p, hsa-miR-4728-5p, hsa-miR-4729, hsa-miR-4731-5p, hsa-miR-4733-3p, hsa-miR-4733-5p, hsa-miR-4736, hsa-miR-4738-3p, hsa-miR-4739, hsa-miR-4740-3p, hsa-miR-4747-5p, hsa-miR-4749-5p, hsa-miR-4755-3p, hsa-miR-4756-3p, hsa-miR-4756-5p, hsa-miR-4761-3p, hsa-miR-4762-5p, hsa-miR-4763-3p, hsa-miR-4764-5p, hsa-miR-4768-3p,
hsa-miR-4769-3p, hsa-miR-4773, hsa-miR-4774-5p, hsa-miR-4775, hsa-miR-4776-5p, hsa-miR-4777-3p, hsa-miR-4778-5p, hsa-miR-4779, hsa-miR-4780, hsa-miR-4781-5p, hsa-miR-4785, hsa-miR-4786-5p, hsa-miR-4787-5p, hsa-miR-4789-5p, hsa-miR-4790-3p, hsa-miR-4793-3p, hsa-miR-4795-5p, hsa-miR-4796-3p, hsa-miR-4799-3p, hsa-miR-4804-3p, hsa-miR-483-3p, hsa-miR-483-5p, hsa-miR-484, hsa-miR-485-3p, hsa-miR-485-5p,
hsa-miR-486-3p, hsa-miR-486-5p, hsa-miR-495-3p, hsa-miR-497-3p, hsa-miR-497-5p, hsa-miR-4999-5p, hsa-miR-5001-3p, hsa-miR-5001-5p, hsa-miR-5002-3p, hsa-miR-5008-5p, hsa-miR-501-3p, hsa-miR-5010-5p, hsa-miR-5011-5p, hsa-miR-502-3p, hsa-miR-503-5p, hsa-miR-504-3p, hsa-miR-5047, hsa-miR-505-3p, hsa-miR-507, hsa-miR-508-5p, hsa-miR-5087, hsa-miR-5089-5p, hsa-miR-509-3-5p, hsa-miR-509-3p, hsa-miR-509-5p,
hsa-miR-510-3p, hsa-miR-510-5p, hsa-miR-512-3p, hsa-miR-512-5p, hsa-miR-513a-3p, hsa-miR-513a-5p, hsa-miR-513b-3p, hsa-miR-513c-3p, hsa-miR-514a-5p, hsa-miR-516a-5p, hsa-miR-5186, hsa-miR-518c-5p, hsa-miR-5192, hsa-miR-5194, hsa-miR-5195-5p, hsa-miR-5196-5p, hsa-miR-5197-3p, hsa-miR-519d-3p, hsa-miR-519d-5p, hsa-miR-520a-3p, hsa-miR-520b-3p, hsa-miR-520c-3p, hsa-miR-520d-3p, hsa-miR-520e-3p, hsa-miR-520g-3p,
hsa-miR-520h, hsa-miR-522-3p, hsa-miR-526b-3p, hsa-miR-532-5p, hsa-miR-539-3p, hsa-miR-541-3p, hsa-miR-541-5p, hsa-miR-542-3p, hsa-miR-543, hsa-miR-545-5p, hsa-miR-548aa, hsa-miR-548ah-5p, hsa-miR-548ap-3p, hsa-miR-548at-3p, hsa-miR-548av-3p, hsa-miR-548ay-3p, hsa-miR-548b-3p, hsa-miR-548c-3p, hsa-miR-548e-5p, hsa-miR-548g-3p, hsa-miR-548l, hsa-miR-548n, hsa-miR-548s, hsa-miR-548t-3p, hsa-miR-557,
hsa-miR-5572, hsa-miR-558, hsa-miR-5582-5p, hsa-miR-5587-5p, hsa-miR-5588-5p, hsa-miR-5589-5p, hsa-miR-5590-3p, hsa-miR-5591-5p, hsa-miR-567, hsa-miR-568, hsa-miR-5680, hsa-miR-5681a, hsa-miR-5682, hsa-miR-5688, hsa-miR-5690, hsa-miR-5692a, hsa-miR-5692b, hsa-miR-5692c, hsa-miR-5693, hsa-miR-5698, hsa-miR-570-3p, hsa-miR-5700, hsa-miR-5701, hsa-miR-5702, hsa-miR-5703,
hsa-miR-573, hsa-miR-574-3p, hsa-miR-574-5p, hsa-miR-576-5p, hsa-miR-5787, hsa-miR-580-5p, hsa-miR-582-3p, hsa-miR-582-5p, hsa-miR-583, hsa-miR-586, hsa-miR-588, hsa-miR-589-3p, hsa-miR-590-3p, hsa-miR-591, hsa-miR-593-3p, hsa-miR-597-5p, hsa-miR-599, hsa-miR-603, hsa-miR-605-3p, hsa-miR-6072, hsa-miR-6077, hsa-miR-608, hsa-miR-6083, hsa-miR-6089, hsa-miR-6090,
hsa-miR-6124, hsa-miR-6128, hsa-miR-613, hsa-miR-6131, hsa-miR-6132, hsa-miR-6134, hsa-miR-615-3p, hsa-miR-616-5p, hsa-miR-6165, hsa-miR-619-3p, hsa-miR-619-5p, hsa-miR-622, hsa-miR-623, hsa-miR-624-3p, hsa-miR-625-5p, hsa-miR-627-3p, hsa-miR-636, hsa-miR-637, hsa-miR-640, hsa-miR-642a-5p, hsa-miR-642b-5p, hsa-miR-644a, hsa-miR-646, hsa-miR-6499-3p, hsa-miR-650,
hsa-miR-6504-3p, hsa-miR-6506-5p, hsa-miR-6507-5p, hsa-miR-651-3p, hsa-miR-6511a-5p, hsa-miR-6512-3p, hsa-miR-6513-3p, hsa-miR-6515-5p, hsa-miR-6516-3p, hsa-miR-6516-5p, hsa-miR-652-3p, hsa-miR-654-5p, hsa-miR-655-3p, hsa-miR-658, hsa-miR-661, hsa-miR-663a, hsa-miR-664b-5p, hsa-miR-665, hsa-miR-668-3p, hsa-miR-670-3p, hsa-miR-670-5p, hsa-miR-671-5p, hsa-miR-6715a-3p, hsa-miR-6716-3p, hsa-miR-6720-5p,
hsa-miR-6721-5p, hsa-miR-6722-3p, hsa-miR-6722-5p, hsa-miR-6726-5p, hsa-miR-6731-5p, hsa-miR-6732-5p, hsa-miR-6736-5p, hsa-miR-6738-5p, hsa-miR-6741-3p, hsa-miR-6741-5p, hsa-miR-6742-3p, hsa-miR-6744-5p, hsa-miR-6748-5p, hsa-miR-6751-3p, hsa-miR-6751-5p, hsa-miR-6752-5p, hsa-miR-6753-5p, hsa-miR-6756-3p, hsa-miR-6756-5p, hsa-miR-6757-5p, hsa-miR-6758-5p, hsa-miR-6762-3p, hsa-miR-6763-5p, hsa-miR-6764-5p, hsa-miR-6765-3p,
hsa-miR-6765-5p, hsa-miR-6766-5p, hsa-miR-6769a-5p, hsa-miR-6769b-3p, hsa-miR-6769b-5p, hsa-miR-6770-5p, hsa-miR-6771-3p, hsa-miR-6772-3p, hsa-miR-6777-5p, hsa-miR-6778-3p, hsa-miR-6778-5p, hsa-miR-6779-5p, hsa-miR-6780a-5p, hsa-miR-6780b-3p, hsa-miR-6780b-5p, hsa-miR-6782-5p, hsa-miR-6783-3p, hsa-miR-6783-5p, hsa-miR-6785-5p, hsa-miR-6787-3p, hsa-miR-6787-5p, hsa-miR-6788-5p, hsa-miR-6789-5p, hsa-miR-6790-3p, hsa-miR-6791-3p,
hsa-miR-6791-5p, hsa-miR-6792-5p, hsa-miR-6795-5p, hsa-miR-6796-3p, hsa-miR-6797-5p, hsa-miR-6799-5p, hsa-miR-6801-5p, hsa-miR-6802-5p, hsa-miR-6803-5p, hsa-miR-6808-5p, hsa-miR-6810-5p, hsa-miR-6811-3p, hsa-miR-6813-3p, hsa-miR-6814-5p, hsa-miR-6815-5p, hsa-miR-6817-3p, hsa-miR-6817-5p, hsa-miR-6818-3p, hsa-miR-6818-5p, hsa-miR-6821-3p, hsa-miR-6823-5p, hsa-miR-6824-5p, hsa-miR-6825-5p, hsa-miR-6827-5p, hsa-miR-6829-3p,
hsa-miR-6829-5p, hsa-miR-6832-5p, hsa-miR-6835-5p, hsa-miR-6836-3p, hsa-miR-6836-5p, hsa-miR-6838-3p, hsa-miR-6838-5p, hsa-miR-6840-3p, hsa-miR-6842-3p, hsa-miR-6842-5p, hsa-miR-6843-3p, hsa-miR-6846-5p, hsa-miR-6848-3p, hsa-miR-6848-5p, hsa-miR-6849-3p, hsa-miR-6852-5p, hsa-miR-6855-5p, hsa-miR-6856-5p, hsa-miR-6857-5p, hsa-miR-6862-5p, hsa-miR-6864-3p, hsa-miR-6865-3p, hsa-miR-6865-5p, hsa-miR-6866-3p, hsa-miR-6867-5p,
hsa-miR-6869-5p, hsa-miR-6870-5p, hsa-miR-6871-3p, hsa-miR-6873-3p, hsa-miR-6873-5p, hsa-miR-6875-5p, hsa-miR-6876-5p, hsa-miR-6877-5p, hsa-miR-6878-3p, hsa-miR-6878-5p, hsa-miR-6880-5p, hsa-miR-6883-5p, hsa-miR-6884-5p, hsa-miR-6885-5p, hsa-miR-6887-5p, hsa-miR-6889-5p, hsa-miR-6890-3p, hsa-miR-6890-5p, hsa-miR-6891-3p, hsa-miR-6891-5p, hsa-miR-6892-3p, hsa-miR-6892-5p, hsa-miR-6893-3p, hsa-miR-6893-5p, hsa-miR-6894-5p,
hsa-miR-6895-3p, hsa-miR-7-1-3p, hsa-miR-7-2-3p, hsa-miR-7-5p, hsa-miR-7106-3p, hsa-miR-7106-5p, hsa-miR-7109-5p, hsa-miR-711, hsa-miR-7110-3p, hsa-miR-7110-5p, hsa-miR-7111-5p, hsa-miR-7112-5p, hsa-miR-7150, hsa-miR-7154-3p, hsa-miR-7156-3p, hsa-miR-7158-3p, hsa-miR-7160-5p, hsa-miR-744-5p, hsa-miR-761, hsa-miR-762, hsa-miR-764, hsa-miR-765, hsa-miR-766-3p, hsa-miR-766-5p, hsa-miR-769-5p,
hsa-miR-7703, hsa-miR-7843-3p, hsa-miR-7845-5p, hsa-miR-7847-3p, hsa-miR-7851-3p, hsa-miR-7854-3p, hsa-miR-7856-5p, hsa-miR-7977, hsa-miR-8057, hsa-miR-8062, hsa-miR-8073, hsa-miR-8079, hsa-miR-8082, hsa-miR-8084, hsa-miR-8085, hsa-miR-8089, hsa-miR-8485, hsa-miR-873-3p, hsa-miR-873-5p, hsa-miR-875-3p, hsa-miR-876-3p, hsa-miR-877-3p, hsa-miR-885-5p, hsa-miR-887-3p, hsa-miR-887-5p,
hsa-miR-889-3p, hsa-miR-889-5p, hsa-miR-890, hsa-miR-892a, hsa-miR-9-3p, hsa-miR-9-5p, hsa-miR-920, hsa-miR-922, hsa-miR-924, hsa-miR-92a-2-5p, hsa-miR-92a-3p, hsa-miR-92b-3p, hsa-miR-93-3p, hsa-miR-93-5p, hsa-miR-939-3p, hsa-miR-939-5p, hsa-miR-940, hsa-miR-942-5p, hsa-miR-944, hsa-miR-95-5p, hsa-miR-98-3p, hsa-miR-98-5p
